INSM1 (INSM transcriptional repressor 1)
Homo sapiens, ChEA3 tissue library, urinary

Content: genes co-expressed with the factor in samples of this tissue

Co-expressed genes (300):
NPM1P14, FKBP4P6, NBPF17P, SLC25A1P3, EEF1A1P2, AC002069.5, FEM1AP2, PBX2P1, FSCN1P1, ZNF598, RPL4P5, NXT1P1, RP11-627K11.1, EIF4A1P7, GBP1P1, AC003006.7, TUBBP1, GJD2, ADIPOR1P2, RP11-2C24.5, GAPDHP2, RP11-90H3.1, PKNOX2, TUBB8P4, RPL27AP5,
CTD-2571E19.3, BICC1, ESRRAP1, PKD1P6, ACTBP8, AJM1, ZNF703, ZNF574, KIF26A, SMIM45, FAM90A14, FCGR2A, EEF1GP5, AC009299.5, PHB1P11, AC093698.1, RPS26P28, AC037459.4, RPL7P54, URB2, RP11-710M11.1, RNPS1P1, PRELID3BP6, RPL7AP73, RPSAP46,
HMGB2P1, MAPK8IP2, NF1P5, RBM20, DNAJB5P1, METTL8P1, H2AC3P, CTD-2375G15.1, AP000354.2, CTB-33G10.1, LRFN1, RP5-1107A17.2, RP3-347M6.2, MNX1, CEP57L1P1, GBX2, PRR18, RP11-12D5.5, RP11-476M19.1, RP11-125H8.1, RPS2P6, HMX1, EPHA8, PHB1P3, AC006538.4,
RP11-254A17.1, RP11-41L14.1, PPP1R26P1, RPSAP4, CDC42SE1, ELK2AP, PAICSP6, EEF1A1P8, ETF1P1, HSPA8P8, RP11-578F21.10, CCDC166, TBPL2, HMGB1P48, ZNF282, KSR1P1, AC003002.4, FOXB1, FOXO3B, RSPH6A, RCC2P7, RP11-561B11.1, P2RY11, RP11-206P5.2, TNRC18P3,
RP11-395C17.1, TMEM105, TCAF1P1, RPL9P18, ERICH3, RPSAP2, CHCHD2P6, SCAF1, FAM90A5, RP1-309K20.6, RP11-424C20.2, ZNF536, ISL2, ZXDA, NOXO1, RP11-278L15.6, RPS2P45, GSC2, AC012354.8, SCAND3, LHFPL4, KMT2B, MKNK2P1, GNG13, MBD3,
ATP1A3, RP11-261C10.8, HERC2P10, TUBBP10, HNRNPFP1, PROB1, VRK3, WBP1LP6, LRP3, LMTK1, SOCS7, MAP3K10, GJC2, RPS2P52, FASTK, NBPF25P, RP11-227D13.2, SPHAR, YY1, KRT18P17, RP11-528A10.1, LMTK2, CDC20P1, RP11-289I10.2, TLX3,
SKI, RP11-889L3.1, CTD-2033A16.2, HSP90AA2P, RP11-454K7.2, BAK1P2, YAP1P1, RP3-469D22.1, MKRN4P, ZC3H4, AC103564.6, RPS2P48, KIF4B, ARHGDIA, HRK, FOXD1, NTN3, RP11-274J2.1, RP11-545M17.3, RP11-296P7.4, RPL5P7, RP11-335F8.2, NHP2P2, XRCC6P5, ZNF807P,
RGS9BP, FMR1, CAPN15, HSP90AA4P, RPL3P8, RP11-14K2.1, RPSAP10, RP11-778D9.4, ZNF37CP, TUBB8P8, RP11-552E4.2, SEPTIN7P4, ABHD17AP5, RP6-186E3.1, BTF3P4, XRCC6P2, RP11-166J5.1, CTU1, RP3-337H4.6, FAM90A8, SEPTIN7P5, PRRC2A, SETP14, GUCA1B, RP5-1128N12.2,
AL050303.12, PARP1P1, ZFP64P1, POM121L3P, NOC2LP2, AC002310.13, NPM1P33, KCTD15, POM121L8P, NUTF2P8, RP11-356O22.4, ACTG1P16, RPS7P1, PAK4, CASKIN1, RP11-439L8.2, NBPF13P, CICP9, RP11-296L22.7, ATP5F1AP3, FKRP, HNRNPCL3, FRMD8P1, KRT18P42, SETD1B,
CTB-88F18.2, RP1-232L24.4, CICP20, DUS3L, ZIC2, CSNK1G2P1, TLX1, CCT6P4, HNRNPCP6, TWNK, NKX2-4, FEM1AP1, PIEZO1P2, RP11-6K23.1, SDK2, NTF6A, FOXI3, RP11-496I2.4, FNDC8, RP11-713C19.2, SH2B2, RP11-274J15.2, PRR12, GAPDHP20, HOMER2P2,
FAM90A9, RP5-827C21.1, RP11-483K5.2, HNRNPLP2, TBL3, AC098826.4, LPCAT2BP, RP11-813P10.2, KCNJ18, RP11-377D9.1, RPL7AP30, BCLAF1P1, ZNF687, SETSIP, RPL32P31, FOXR1, ZNF646, RPL21P127, HNRNPCL2, KRT18P25, RPL5P1, ADAM29, RP11-621H8.2, KRT18P8, HASPIN,
CNNM1, MAP1S, KRT18P37, CHCHD2P11, ANP32D, PGAM1P9, AC011530.4, AC079250.1, BHLHA9, TIGD5, RP11-533F5.2, BCAR1P1, AC021016.7, ZC3H11B, LRRC47, EIF4A1P1, ASPNAT, RP11-83J16.1, FAM90A3, AC092170.1, FZD9, RP11-293B20.2, MRPS21P6, MIEF1, RP11-552O4.2
